Hydroxyphenylpyruvate dioxygenase (HPD)
Therapeutic Target Database, successful target

Gene: HPD
Synonyms: HPPDase; HPD; F Alloantigen; 4HPPD
Class: Single donor oxidoreductase
EC number: EC 1.13.11.27
Function: Key enzyme in the degradation of tyrosine.

Drugs by highest clinical status
Approved: Nitisinone (inhibitor)
Terminated: BMS-433771 (inhibitor)
Investigative: 2-(2-Nitro-benzoyl)-cyclohexane-1,3-dione (inhibitor); 2-(2-Iodo-benzoyl)-cyclohexane-1,3-dione (inhibitor); 2-(2-Bromo-benzoyl)-cyclohexane-1,3-dione (inhibitor); Diketonitrile (inhibitor); 2-(2-Methoxy-benzoyl)-cyclohexane-1,3-dione (inhibitor); 3-Hydroxy-4-phenyl-5H-furan-2-one (inhibitor); (4-Hydroxy-phenoxy)-acetic acid (inhibitor); 2-(2-Chloro-benzoyl)-cyclohexane-1,3-dione (inhibitor); 3-hydroxy-2-propionylcyclohex-2-enone (inhibitor); 2-Acetyl-cyclohexane-1,3-dione (inhibitor); 2-(2-Methyl-benzoyl)-cyclohexane-1,3-dione (inhibitor); 2-Propionyl-cyclohexane-1,3-dione (inhibitor); 2-Cyclopropanecarbonyl-cyclohexane-1,3-dione (inhibitor); 2-acetyl-3-hydroxycyclohex-2-enone (inhibitor); Acetate Ion (inhibitor)
